microRNA set: amyloid-beta metabolic process (GO:0050435)
Species: Mus musculus
Database: miEAA, GO Annotations indirect mature

microRNAs (34):
mmu-miR-3473c, mmu-miR-343, mmu-miR-29b-3p, mmu-miR-195a-5p, mmu-miR-466f-3p, mmu-miR-186-5p, mmu-miR-142a-5p, mmu-miR-204-5p, mmu-miR-429-3p, mmu-miR-211-5p, mmu-miR-200b-3p, mmu-miR-3970, mmu-miR-669c-3p, mmu-miR-29c-3p, mmu-miR-335-3p, mmu-miR-377-3p, mmu-miR-200c-3p, mmu-miR-672-3p, mmu-miR-369-3p, mmu-miR-874-3p, mmu-miR-1195, mmu-miR-129-5p, mmu-miR-467f, mmu-miR-328-3p, mmu-miR-298-5p,
mmu-miR-29a-3p, mmu-miR-3089-5p, mmu-miR-9-5p, mmu-miR-466q, mmu-miR-339-5p, mmu-miR-34b-5p, mmu-miR-7b-5p, mmu-miR-15a-5p, mmu-miR-30e-5p
